Organism: Rattus norvegicus
Source: miEAA, miRWalk GO mature

microRNAs (1):
rno-miR-133a-3p

microRNA set: GO0032025 response to cobalt ion
